NFXL1 (nuclear transcription factor, X-box binding like 1)
Homo sapiens, ChEA3 tissue library, brain

Content: genes co-expressed with the factor in samples of this tissue

Co-expressed genes (300):
RP11-568G11.5, RFPL4A, ITM2BP1, TRIM60P11Y, EFCAB6, RP11-536C10.26, KB-1433G4.1, ANKRD30B, OR2M5, TPMTP1, RPAP2, BNIP3P23, OR5AZ1P, INTU, MTND3P2, OR2T34, FAT1P1, AL513412.1, PSKH2, POTED, KRT18P52, CTD-2501O3.2, ABCA6, NOPCHAP1, CTC-575C13.4,
CCDC66, N4BP2, MORC4, FAM151A, RAP2CP1, HNRNPCP6, RFPL4AL1, OR2X1P, MIPOL1, RP11-400G3.3, ADAMTSL3, RBM26, TMEM212, MYLK3, FAM241A, CNKSR3, PRKD1, SFT2D2, TNRC6B, HTN1, RP11-536C10.3, ARL2BPP2, KYNU, PRKAA2, ANKRD20A4P,
FTLP17, SNRPCP4, PNISR, KIAA1328, RP11-25D10.2, B4GALNT2, USP17L14P, FSIP2, REL, RP11-304C12.4, SUPT16H, BLOC1S6, MARK2P9, ERAS, ARHGAP40, ANKRD20A5P, DNM1P51, TTC39C, BAZ1B, ASTN2, ANKRD36B, CCDC144A, SFPQ, TCERG1, ANKRD36,
AL590762.7, SHPRH, CCDC14, NR2C1, CA5B, NEDD4, C4BPB, ATP9B, ANKRD36C, STK3, POLQ, CCDC144BP, SOD2, ERVW-1, FRK, RP11-33B1.1, NBPF9, SMG1P7, LST1, ANKRD18CP, SMG1P3, TMEM45A, CCDC30, SMC6, BMS1P1,
MYSM1, PDCD7, ODF2L, BDP1, FAM228B, KRT8P23, SPTLC3, CCDC171, HELB, SULT1B1, C2orf68, JHY, AL023806.1, BMS1, ARHGAP15, DMTF1, TTN, ZNF471, HMGN1P12, FAT4, ZNF121, CYP3A5, TBC1D8B, ALMS1, LCN15,
IGKV1D-17, DPP3P2, DMAC1P1, PDCD6IPP2, TEX9, PRKDC, MDN1, AP000769.1, C19orf67, KRT18P37, CPAP, ZNF774, ZGRF1, RP11-526A4.1, TEX28, CDY10P, RP11-124L9.2, WDPCP, FAM13A, ATAD5, ANKRD26P3, GDI2, XRCC5, SET, DMD,
MDM4, SPINK9, KCNE4, THRAP3, LUC7L3, MAB21L3, RP11-449I17.9, DYNC2I1, OR51V1, CEP290, TRPS1, CEP57, PUS7L, HLA-DQA1, PATE4, SREK1, ATXN3, ABCA9, NASP, OR8F1P, RP11-68E19.1, PGM5P2, ADAM32, RP5-926E3.1, MTND6P6,
CYSLTR1, RASEF, CCDC125, RP1-28C20.1, ANKRD36BP2, PKN2, RBM28, STXBP4, OR4F7P, ZNF638, MBD5, CTB-167G5.3, GPATCH2L, TMEM209, N4BP1, AHI1, PAN3, OR52L2P, LUC7L, RPL5, TRPM7, GPS2P2, CCDC144CP, RRM1, TCAF2,
RP1-97D16.1, CPLANE1, TVP23C, IGF1R, BAZ2B, AMD1P2, KPNA5, SEPTIN14, AGO3, RBM39, SFRP1, GADL1, METAP1D, RP11-389C8.1, TMEM182, ACSF3, FAM106DP, RP11-333E13.4, GOLGB1, ZFC3H1, XAF1, SALL4, REXO1L1P, LCLAT1, UGGT2,
KLRD1, CWC22, HLA-V, RP11-22B10.3, TIGD1, ANKRD20A3P, RP11-10G15.4, RP11-1023L17.1, RGPD5, KCNT2, HHLA1, SMARCC1, HMGA2, RP11-16E23.4, ANKRD20A1, PCM1, CEP112, PPP6R3, NANOG, NBPF20, RNF125, CSPP1, DMKN, FBXO15, DOCK7,
TBC1D8, MTRFR, LARP4, CCDC90B, C3orf49, AC008072.1, CFLAR, RP3-419C19.3, ZNF266, HSP90AB1, AKAP13, EGLN1P1, TPRKBP1, DNAJC10, HELLS, SEPTIN7P2, EPG5, TRNT1, PDE6A, SMG1P1, DNA2, SLC22A24, B4GALT4, ANKRD20A10P, TOR1AIP2,
ZNF594, SNX18P4, ERCC6, ACOT11, PARP15, CYB5R4, ROCK1, ZC3H11D, SETD2, WDR62, N4BP2L2, POGLUT1, RP11-2H8.4, TSGA10, CHML, IKZF3, POU2F1, USP17L2, CCDC122, CENPC, MKS1, HYAL4, CSPG4P12, ATM, LHFPL5
